GSK192082A
Homo sapiens, DSigDB

Evidence: kinase inhibitor profiling, GSK panel

Targets (2):
- EGFR (epidermal growth factor receptor): 13.42% of control activity at 0.1uM; 1.95% of control activity at 1uM
- ERBB4 (erb-b2 receptor tyrosine kinase 4): 5.83% of control activity at 0.1uM; -0.82% of control activity at 1uM
